Organism: Homo sapiens
Source: ChEA3 tissue library, lymphatic
Content: genes co-expressed with the factor in samples of this tissue

Co-expressed genes (300):
ZNF136, ZRANB3, ZNF607, ZNF225, ZFP69, ZNF143, HELQ, CTD-2192J16.17, METTL4, COX19, ZFP82, CEP19, TUBD1, PACRGL, ZNF235, MREG, RP11-286N22.8, RBAK, GKAP1, THOC5, NUDT6, MPPE1, RP11-762I7.5, HYLS1, RNF41,
NFX1, UTP15, ZBTB49, PMF1-BGLAP, KATNAL2, RXFP1, DZANK1, ZNF570, AIRIM, ANKAR, SPIN2A, NUBPL, ZNF335, SLC4A1AP, ZNF576, SWSAP1, TCEANC, ZNF45, ZNF283, AC008074.1, RP1-130H16.18, CCDC77, NSMCE2, KLHDC1, RP11-793H13.10,
MIER1, HAUS8, SIRAL1, TMEM156, ANKRD23, ZNF343, ZNF182, PRIMPOL, ZNF559, RBM34, ZFP30, AC002985.3, PSMC3IP, CNGB1, GFAP, TUBB4A, ILDR1, ANKS1B, ZFP37, RP11-468E2.4, C10orf95, TUBGCP4, TRPM7, CAPRIN2, KLHL30,
RP11-1012A1.4, DCP1B, CEP63, UPF2, GON4L, TOP6BL, FIP1L1, DYM, MIOS, SAFB, USP37, PTPRO, PRKN, PRPH, EFHB, MOK, ACOXL, PPP1R21, CTD-2369P2.10, AC017081.1, AC017081.3, THAP5, AQP11, ZFP91-CNTF, GRIN2C,
SPA17, HAUS3, CATSPER2, ZNF665, TMCO6, ARMC9, CEACAM21, MAT2B, ZSCAN29, LOC102724594, TCF23, DALRD3, HACE1, ZNF202, ASB3, ZNF92, MISO1, RAD51C, ADCY2, WASHC3, COL28A1, VENTXP4, TTLL4, CBFA2T2, ZNF439,
ZNF234, RP5-874C20.8, KLHL33, ING4, CCDC102A, ARPC4-TTLL3, TSLIG2, PSME1, ZNF223, CPAP, PABPN1L, GLYATL2, RP11-497J7.2, MSH3, OTUD3, SMIM5, ZNF420, ZNF227, ZNF18, AP1S3, NHEJ1, SYCP3, TNNT2, ZNF34, RP11-730G20.2,
IFT81, NPM2, THAP6, AIMP1, INMT-MINDY4, ZNF568, TMEM255A, EPO, ANKRD27, RP11-15G8.1, ZNF823, TSEN2, TH, DRC10, FBXO48, CCDC120, MRPS10, BECN1, TTYH1, MYL2, AMPD1, RP11-146E13.5, SPAG4, CHURC1-FNTB, DEFB124,
ZNF382, PFN4, DCLRE1C, IGHV5-51, CIDECP1, KAT14, RP11-296A16.1, S100A6, RP11-298E10.1, SPMIP6, TDRD3, ZNF791, TUT4, KRABD2, ZNF681, ADGRD2, ILKAP, C6orf163, MRPS22, SH2D3A, CLNS1A, BEND5, TBCK, TRAV16, DMTF1,
PALS2, RP11-578F21.6, ZNF226, RASGEF1C, DCAF1, AP006294.2, TERF2, SPSB4, ZNF445, FRMPD4, ZNF852, ZNF736P5Y, IGLV8-61, MUTYH, RPS16, RAB9AP1, RAB9AP3, ASIP, MYNN, HDAC8, RNPC3, SYCP1, TGS1, TRIM34, PCYT1B,
MCF2, PMS1, LRRC23, PAPOLG, PDE6B, OR51A3P, HEATR5B, RP11-95P2.4, SYNRG, TMEM17, CHURC1, FNBP1P1, ACAP1, EIF1, ZNF557, ZMYM6, VN1R74P, SRRM1P2, RABEPK, ZNF555, DEPDC5, SUPT20H, AC096949.1, NEMF, TOR1AIP1,
ABCB7, RBM41, COG2, PCDHB9, NFYA, PARP6, SCFD1, PEX3, CECR2, ZNF326, RPS26P24, FGF16, CARS1P1, CHEK2, SLX4IP, SLN, CTC-550M4.1, C1GALT1, TMEM239, SEPTIN14P21, LYG1, HIGD1AP5, APOBEC3H, ZNF833P, ELMOD3,
LIN9, ZNF3, SCMH1, LRRC56, SYT5, ZC3H8, PGC, ZNF236, TMEM59, DOC2A, ZIK1, SUGP1, ZFP14, BBS9, TFAP4, ZNF257, ZNF766, ATF7IP, RP4-673D20.3, WDR5B, PPP1R3F, TAAR7P, TNPO1P1, SBNO1, ZNF724

Transcription factor: ZNF461 (zinc finger protein 461)
